Organism: Rattus norvegicus
Source: miEAA, GO Annotations indirect mature

microRNAs (1):
- rno-miR-214-3p

microRNA set: glycerophosphate shuttle (GO:0006127)
